# MP:0003025 increased vasoconstriction

Organism: Mus musculus
Source: Enrichr library MGI Mammalian Phenotype 2017
Set type: genes associated with a phenotype

Genes (18):
- Agtr2 (angiotensin II receptor, type 2)
- Apex1 (apurinic/apyrimidinic endonuclease 1)
- Bmal1 (basic helix-loop-helix ARNT like 1)
- Bmpr2 (bone morphogenetic protein receptor type 2)
- Cacna1h (calcium channel, voltage-dependent, T type, alpha 1H subunit)
- Col3a1 (collagen, type III, alpha 1)
- Cul3 (cullin 3)
- Cyp2j5 (cytochrome P450, family 2, subfamily j, polypeptide 5)
- Ddah1 (dimethylarginine dimethylaminohydrolase 1)
- Hprt1 (hypoxanthine phosphoribosyltransferase 1)
- Il10 (interleukin 10)
- Kcnmb1 (potassium large conductance calcium-activated channel, subfamily M, beta member 1)
- Lepr (leptin receptor)
- Nos3 (nitric oxide synthase 3, endothelial cell)
- Pdc (phosducin)
- Ptger2 (prostaglandin E receptor 2 (subtype EP2))
- Rgs2 (regulator of G-protein signaling 2)
- Trpc6 (transient receptor potential cation channel, subfamily C, member 6)
